# sotalol

Organism: Homo sapiens
Source: Harmonizome dataset Guide to Pharmacology Chemical Ligands of Receptors
Set type: ligand (chemical)
Association: receptor-ligand (chemical) associations by expert curation
Measurement: association by literature curation

A sulfonamide that is N-phenylmethanesulfonamide in which the phenyl group is sustituted at position 4 by a 1-hydroxy-2-(isopropylamino)ethyl group. It has both beta-adrenoreceptor blocking (Vaughan Williams Class II) and cardiac action potential duration prolongation (Vaughan Williams Class III) antiarrhythmic properties. It is used (usually as the hydrochloride salt) for the management of ventricular and supraventricular arrhythmias. (Chemical Entities of Biological Interest Ontology, CHEBI_63622)

Genes (2):
ADRB1, ADRB2

Link: http://www.guidetopharmacology.org/GRAC/LigandDisplayForward?ligandId=7297
